# M14.46

Organism: Homo sapiens
Source: BloodGen3 blood transcription modules
Method: co-expression across 16 blood transcriptome conditions

Genes (18):
- KHDRBS1 (KH RNA binding domain containing, signal transduction associated 1)
- HPS5 (HPS5 biogenesis of lysosomal organelles complex 2 subunit 2)
- ADSS2 (adenylosuccinate synthase 2)
- CRBN (cereblon)
- ATAD1 (ATPase family AAA domain containing 1)
- TRAK1 (trafficking kinesin protein 1)
- CNOT6L (CCR4-NOT transcription complex subunit 6 like)
- DHX15 (DEAH-box helicase 15)
- MGAT4A (alpha-1,3-mannosyl-glycoprotein 4-beta-N-acetylglucosaminyltransferase A)
- LOC729148
- BCL7B (BAF chromatin remodeling complex subunit BCL7B)
- AP3M1 (adaptor related protein complex 3 subunit mu 1)
- KCTD18 (potassium channel tetramerization domain containing 18)
- DYM (dymeclin)
- NOAZFP (nucleolar atypical zinc finger)
- CDKN2AIP (CDKN2A interacting protein)
- HMGN1 (high mobility group nucleosome binding domain 1)
- SLC30A5 (solute carrier family 30 member 5)

Module aggregate: A3
